Organism: Homo sapiens
Source: Probes & Drugs

Targets (4):
- CYP2C19 (cytochrome P450 family 2 subfamily C member 19): biochemical pActivity 5.19
- CYP2C9 (cytochrome P450 family 2 subfamily C member 9): biochemical pActivity 6.24
- CYP3A4 (cytochrome P450 family 3 subfamily A member 4): biochemical pActivity 5.07
- NAMPT (nicotinamide phosphoribosyltransferase): biochemical pActivity 7.35; cellular pActivity 8.31

Compound: GNE-618
